Organism: Canis lupus familiaris
Source: Gene Ontology annotations
Aspect: biological process
Evidence codes: IEA electronic annotation; ISS sequence or structural similarity

Genes annotated directly (3):
- ADCY5 (adenylate cyclase 5): involved in, IEA; ISS
- ADCY6 (adenylate cyclase 6): involved in, IEA; ISS
- CFTR (CF transmembrane conductance regulator): involved in, IEA; ISS

Genes annotated directly: involved in, IEA (4):
- ADCY3 (adenylate cyclase 3)
- AHR (aryl hydrocarbon receptor)
- MIR342 (microRNA mir-342)
- SLC5A5 (solute carrier family 5 member 5)

Complexes and other annotated entities (1):
- familiaris (dog) Cfa-Mir-342_pre stem-loop: involved in, IEA

GO term: cellular response to forskolin
Any process that results in a change in state or activity of a cell (in terms of movement, secretion, enzyme production, gene expression, etc.) as a result of a forskolin stimulus.
Identifier: GO:1904322
Parent terms: is a cellular response to lipid; is a cellular response to alcohol; is a cellular response to ketone; is a response to forskolin
